# Top 500 upregulated genes in human nasal epithelial cells with SARS-CoV-2 infection (Mutant, 72 hpi) from GEO GSE162131

Organism: Homo sapiens
Source: Enrichr library COVID-19 Related Gene Sets 2021
Set type: gene sets from coronavirus studies: infection signatures, host interactors and screen hits
Resource: https://maayanlab.cloud/covid19/

Genes (398):
ACVR1C, AFF1, AFF2, AFF4, AMZ1, ANKRD17, ANKRD36B, AP3M1, APOBEC3A, AQR, ARAP2, ARHGAP21, ARHGAP26, ARHGEF38, ARID1B, ARID2, ARSB, ASH1L, ATF7IP, ATN1, ATXN2, AUTS2, AVIL, BATF2, BAZ2A,
BAZ2B, BCL11A, BCLAF1, BCOR, BEST3, BHLHE41, BPTF, BRCA2, BRD2, BRIP1, BTBD18, CALB1, CAMK4, CARD8, CCAR1, CCDC14, CCDC192, CCDC88A, CCNL1, CD19, CD44, CD83, CDC25B, CDK12, CEMIP,
CEP350, CHAMP1, CHD1, CHD7, CHST10, CIART, CLK2, CMPK2, CMYA5, CNOT4, COL24A1, CPSF6, CRTC2, CS, CXCL10, CXCL11, CXCL2, CYP2B6, DAAM1, DCST1, DDX21, DDX60, DDX60L, DISP1, DTHD1,
DTX3L, DUSP5, DUSP6, EDN1, EGFL8, EGR1, EGR2, EHBP1, EIF2AK2, ELK4, ELOVL6, EMSY, EP300, EPB41L2, EPC1, EPM2AIP1, EPSTI1, ERVH48-1, ERVW-1, ETV1, ETV5, EVC2, EXOSC9, EYS, FAM153A,
FBXO5, FBXW10, FLVCR2, FMNL3, FMOD, FNBP4, FOS, FOSL1, FOXC1, FOXJ3, FOXP1, FOXP2, FRMD4B, FTSJ3, GAB1, GATAD2B, GBP1, GNRH1, GPATCH8, GSPT1, HDAC9, HELZ, HERC5, HERC6, HES1,
HIVEP1, HIVEP2, HMBOX1, HNRNPA2B1, HNRNPD, HNRNPDL, HNRNPH1, HNRNPUL1, HSH2D, IDO1, IFI44, IFI44L, IFI6, IFIH1, IFIT1, IFIT1B, IFIT2, IFIT3, IFIT5, IL16, IL32, INO80D, INTS2, INTS6, IQCN,
IRF9, ISG15, ITGA6, JAG1, JMJD1C, KAT6A, KAT7, KIF13A, KLF5, KLF6, KMO, KMT2A, KMT2C, LAMB4, LAMP3, LATS1, LBHD1, LIF, LNPEP, LRCH3, LRRC37B, LRRN4CL, LRRTM2, LTBP1, LUC7L,
LYST, MAP3K4, MAPK1IP1L, MATR3, MBNL3, MCCC2, MCTP2, MDC1, MEF2A, MERTK, MEX3A, MLANA, MTMR10, MUC16, MUC19, MUC5AC, MX1, MX2, MYBL2, MYO9A, NAALAD2, NAV2, NCBP3, NCOA6, NEB,
NEDD4L, NEDD9, NEO1, NEXN, NF1, NFAT5, NFE2L3, NFKB1, NID1, NKAIN3, NOP14, NPIPB11, NPIPB15, NPIPB5, NPIPB9, NR1D1, NR4A1, NREP, NRM, NUP153, OAS1, OAS2, OAS3, OASL, ODC1,
OR2A7, PAK2, PARP14, PARP9, PBX1, PER1, PER2, PHACTR4, PKD2L2, PLA2G4C, PLAT, PLEKHH2, PLXND1, POGZ, POLA1, POP1, PP2D1, PPARGC1A, PPM1D, PPM1K, PPP1R10, PPP1R12A, PPP1R12B, PPP2R2A, PPP2R3A,
PPRC1, PRDM2, PRDM5, PRKAA2, PROSER1, PRRC1, PRRC2C, PTGS2, PTMS, PTP4A1, PTPRZ1, QSER1, RANBP2, RASSF9, RBBP6, RBL1, RBM25, RBM26, RBM33, RBM5, RBMS3, RBMX, RCOR1, REV1, RFX7,
RGPD4, RGPD5, RGPD6, RGPD8, RGS1, RGS4, RICTOR, RIF1, RIGI, RIMKLB, RIOK1, RPP21, RPRD2, RSAD2, RSRC2, RUNDC3A, RUNX1, RUNX2, SACK1B, SAMD9, SAMD9L, SAP130, SCAF4, SCAF8, SEC24B,
SENP6, SERPINA10, SERTAD2, SETD2, SFPQ, SFRP1, SIK3, SIPA1L1, SLA2, SLC12A2, SLC5A9, SLC6A15, SLITRK6, SMCHD1, SMG6, SOS1, SOS2, SOX6, SP110, SPDYE16, SPEN, SPRY4, SRRM1, SRSF4, ST7L,
STAB2, STAT1, STIM2, STK31, SUV39H2, SYCP2, SYDE1, TAF4, TBX18, TBX6, TCERG1, TCF4, TCF7L2, TDG, TENT4A, TENT4B, TET2, TET3, TFAP2E, TFF1, THOC2, TIPARP, TJP1, TMEM131, TMEM131L,
TMEM213, TMEM65, TMEM97, TMPRSS9, TNFAIP3, TNS4, TP53BP2, TRA2B, TRIM21, TRIM33, TRIM5, TTF2, TUBA4A, TUT4, UBAP2L, UBE2V1, UBN2, UGT1A1, UNC5C, USP18, USP36, USP7, VAMP1, VANGL2, VMP1,
WAC, WEE1, XAF1, XRN1, YLPM1, ZBED5, ZBTB10, ZC3H13, ZC3H14, ZC3HAV1, ZDHHC11B, ZDHHC16, ZFP36, ZKSCAN2, ZKSCAN8, ZMIZ1, ZMYND8, ZNF207, ZNF326, ZNF462, ZNF473, ZNF608, ZNF860

Study: GSE162131
